Organism: Xenopus laevis
Source: Gene Ontology annotations
Aspect: cellular component
Evidence codes: IDA direct assay; IEA electronic annotation; IMP mutant phenotype; ISS sequence or structural similarity

Genes annotated directly (3):
- hyls1.S (centriolar and ciliogenesis associated S homeolog): located in, IDA PMID:19656802; IEA
- cfap206.L (cilia and flagella associated protein 206 L homeolog): is active in, IMP PMID:32376681; IMP (part of multiciliated epidermal cell) PMID:32376681
- mapk15.L (mitogen-activated protein kinase 15 L homeolog): located in, IDA PMID:25823377; IEA

Genes annotated directly: located in, IEA (113):
- odad3.L (outer dynein arm docking complex subunit 3 L homeolog)
- unc119b.S (unc-119 lipid binding chaperone B S homeolog)
- cbl.S (Cbl proto-oncogene, E3 ubiquitin protein ligase S homeolog)
- smo.S (smoothened, frizzled class receptor S homeolog)
- tmem138.L (transmembrane protein 138 L homeolog)
- dnai1.L (dynein, axonemal, intermediate chain 1 L homeolog)
- gpr83.2.L (G protein-coupled receptor 83 gene 2 L homeolog)
- anxa1.2.S (annexin A1 gene 2 S homeolog)
- smo.L (smoothened, frizzled class receptor L homeolog)
- cibar2.L (CBY1 interacting BAR domain containing 2L homeolog)
- ift140.L (intraflagellar transport 140 L homeolog)
- dnaaf11.L (dynein axonemal assembly factor 11 L homeolog)
- rabl2b.L (RAB, member of RAS oncogene family like 2B L homeolog)
- tmem80.L (transmembrane protein 80 L homeolog)
- cfap184.S (cilia and flagella associated protein 184 S homeolog)
- cfap157.L (cilia and flagella associated protein 157 L homeolog)
- pkd2.L (polycystin 2, transient receptor potential cation channel L homeolog)
- nek4.S (NIMA-related kinase 4 S homeolog)
- rpgrip1.L (RPGR interacting protein 1 L homeolog)
- nphp1.L (nephronophthisis 1 (juvenile) L homeolog)
- cfap251.L (cilia and flagella associated protein 251 L homeolog)
- cilk1.L (ciliogenesis associated kinase 1 L homeolog)
- flcn.S (folliculin S homeolog)
- hyls1.L (centriolar and ciliogenesis associated L homeolog)
- ace2.S (angiotensin converting enzyme 2 S homeolog)
- myoc.L (myocilin, trabecular meshwork inducible glucocorticoid response L homeolog)
- ift25.L (intraflagellar transport 25 L homeolog)
- gpr19.S (G protein-coupled receptor 19 S homeolog)
- cbl.L (Cbl proto-oncogene, E3 ubiquitin protein ligase L homeolog)
- gpr19.L (G protein-coupled receptor 19 L homeolog)
- kif7.L (kinesin family member 7 L homeolog)
- cdk20.S (cyclin-dependent kinase 20 S homeolog)
- tubd1.L (tubulin delta 1 L homeolog)
- cfap144.L (cilia and flagella associated protein 144 L homeolog)
- cep104.S (centrosomal protein 104kDa S homeolog)
- b9d1.L (B9 protein domain 1 L homeolog)
- tekt4.S (tektin 4 S homeolog)
- tubz1.L (zeta tubulin L homeolog)
- dlec1.L (DLEC1, cilia and flagella associated protein L homeolog)
- ace2.L (angiotensin converting enzyme 2 L homeolog)
- eml5.S (echinoderm microtubule associated protein like 5 S homeolog)
- mak.L (male germ cell associated kinase L homeolog)
- ift80.L (intraflagellar transport 80 L homeolog)
- cfap263.L (cilia and flagella associated protein 263 L homeolog)
- tmem237.L (transmembrane protein 237 L homeolog)
- cep104.L (centrosomal protein 104kDa L homeolog)
- cep20.L (centrosomal protein 20 L homeolog)
- enkd1.L (enkurin domain containing 1 L homeolog)
- rpgr.S (retinitis pigmentosa GTPase regulator S homeolog)
- cimip2b.S (ciliary microtubule inner protein 2B S homeolog)
- mks1.L (Meckel syndrome, type 1 L homeolog)
- ift172.L (intraflagellar transport 172 L homeolog)
- ift38.L (intraflagellar transport 38 L homeolog)
- myoc.S (myocilin, trabecular meshwork inducible glucocorticoid response S homeolog)
- tekt2.S (tektin 2 S homeolog)
- pik3r4.L (phosphoinositide-3-kinase regulatory subunit 4 L homeolog)
- b9d2.L (B9 protein domain containing 2 L homeolog)
- gpr83.L (G protein-coupled receptor 83 L homeolog)
- tmem218.L (transmembrane protein 218 L homeolog)
- rilpl1.S (Rab interacting lysosomal protein-like 1 S homeolog)
- cfap36.L (cilia and flagella associated protein 36 L homeolog)
- adcy5.S (adenylate cyclase 5 S homeolog)
- sufu.S (SUFU negative regulator of hedgehog signaling S homeolog)
- pik3r4.S (phosphoinositide-3-kinase regulatory subunit 4 S homeolog)
- enkur.L (enkurin, TRPC channel interacting protein L homeolog)
- kif3a.L (kinesin family member 3A L homeolog)
- tekt3.L (tektin 3 L homeolog)
- tekt3.S (tektin 3 S homeolog)
- dnah14.L (dynein axonemal heavy chain 14 L homeolog)
- dnaaf1.S (dynein axonemal assembly factor 1 S homeolog)
- hydin.S (HYDIN, axonemal central pair apparatus protein S homeolog)
- anxa1.S (annexin A1 gene 1 S homeolog)
- ift81.L (intraflagellar transport 81 L homeolog)
- rab34.L (RAB34, member RAS oncogene family L homeolog)
- dnali1.S (dynein axonemal light intermediate chain 1 S homeolog)
- anxa1.L (annexin A1 gene 1 L homeolog)
- tektl1.S (tektin like 1 S homeolog)
- ankmy2.S (ankyrin repeat and MYND domain containing 2 S homeolog)
- macir.L (macrophage immunometabolism regulator L homeolog)
- rilp.S (Rab interacting lysosomal protein S homeolog)
- wdr90.L (WD repeat domain 90 L homeolog)
- tekt1.S (tektin 1 S homeolog)
- bbs12.L (Bardet-Biedl syndrome 12 L homeolog)
- rpgrip1l.L (RPGRIP1-like L homeolog)
- eml5.L (echinoderm microtubule associated protein like 5 L homeolog)
- cplane2.L (ciliogenesis and planar polarity effector 2 L homeolog)
- dvl2.L (dishevelled segment polarity protein 2 L homeolog)
- macir.S (macrophage immunometabolism regulator S homeolog)
- scnn1a.L (sodium channel, non voltage gated 1 alpha subunit L homeolog)
- adcy3.L (adenylate cyclase 3 L homeolog)
- rrp7a.S (ribosomal RNA processing 7 homolog A S homeolog)
- wdr19.L (WD repeat domain 19 L homeolog)
- ift81.S (intraflagellar transport 81 S homeolog)
- cimip2c.S (ciliary microtubule inner protein 2C S homeolog)
- ift22.S (intraflagellar transport 22 S homeolog)
- rabl2b.S (RAB, member of RAS oncogene family like 2B S homeolog)
- dnah6.S (dynein, axonemal, heavy chain 6 S homeolog)
- dzank1.L (double zinc ribbon and ankyrin repeat domains 1 L homeolog)
- pkd1.L (polycystin 1, transient receptor potential channel interacting L homeolog)
- gpr83.2.S (G protein-coupled receptor 83 gene 2 S homeolog)
- odf2l.L (outer dense fiber of sperm tails 2-like L homeolog)
- kif3a.S (kinesin family member 3A S homeolog)
- tekt1.L (tektin 1 L homeolog)
- pdgfra.S (platelet derived growth factor receptor alpha S homeolog)
- sufu.L (SUFU negative regulator of hedgehog signaling L homeolog)
- anxa1.2.L (annexin A1 gene 2 L homeolog)
- tekt2.L (tektin 2 L homeolog)
- ropn1l.L (rhophilin associated tail protein 1-like L homeolog)
- rab34.S (RAB34, member RAS oncogene family S homeolog)
- mok.L (MOK protein kinase L homeolog)
- odf2.L (outer dense fiber of sperm tails 2 L homeolog)
- arl13b.L (ARF like GTPase 13B L homeolog)
- ift56.L (intraflagellar transport 56 L homeolog)

Genes annotated directly: located in, ISS; IEA (17):
- arl3.S (ARF like GTPase 3 S homeolog)
- armc9.L (armadillo repeat containing 9 L homeolog)
- cep41.L (centrosomal protein 41kDa L homeolog)
- cep41.S (centrosomal protein 41kDa S homeolog)
- cfap126.L (cilia and flagella associated protein 126 L homeolog)
- cibar1.L (CBY1 interacting BAR domain containing 1 L homeolog)
- cibar1.S (CBY1 interacting BAR domain containing 1 S homeolog)
- clxn.S (calaxin S homeolog)
- ift20.L (intraflagellar transport 20 L homeolog)
- ift20.S (intraflagellar transport 20 S homeolog)
- ift43.L (intraflagellar transport 43 L homeolog)
- ift70a.S (intraflagellar transport 70a S homeolog)
- kif19.S (kinesin family member 19 S homeolog)
- nphp3.L (nephronophthisis 3 (adolescent) L homeolog)
- pdgfra.L (platelet derived growth factor receptor alpha L homeolog)
- rilpl1.L (Rab interacting lysosomal protein-like 1 L homeolog)
- rilpl2.L (Rab interacting lysosomal protein like 2 L homeolog)

Genes annotated directly: located in, ISS (4):
- cfap20.S (cilia and flagella associated protein 20 S homeolog)
- txndc15.L (thioredoxin domain containing 15 L homeolog)
- bbs9.L (Bardet-Biedl syndrome 9 L homeolog)
- daw1.S (dynein assembly factor with WDR repeat domains 1 S homeolog)

Further genes annotated to more specific terms (141):
ak8.L, arl6.L, arr3.L, bbof1.L, bbs1.L, bbs2.S, bbs4.S, bbs5.L, bbs7.L, camsap3.L, ccdc172.L, ccdc181.L, ccdc39.L, cdc14a.L, cdc14a.S, cdc14b.L, cdc14b.S, cep126.L, cep164.L, cep164.S, cep43.L, cfap107.L, cfap300.L, cfap410.S, cfap43.L,
cfap45.L, cfap45.S, cfap52.L, cfap52.S, cfap53.L, cfap57.L, cib2.L, cib2.S, csnk1a1.L, cyb5d1.L, dcdc2.L, dcdc2.S, dld.L, dld.S, dnaaf19.L, dnah1.L, dnah11.L, dnah12.L, dnah3.S, dnah5.L, dnah9.S, dnai2.S, dnai4.S, dnajb13.S, dnal1.L,
dnal4.L, dnal4.S, drc1.L, drc2.S, drc4.S, drd1.L, drd1.S, drd1c.S, dync2li1.S, dzip1l.S, efcab7.L, efhc1.L, efhc2.L, efhc2.S, ehd1.L, ehd1.S, fbf1.L, foxj1.L, gas2l2.L, gas2l2.S, gna11.L, gna11.S, gnaq.L, gnaq.S, guca1a.L,
guca1a.S, guca1al.L, guca1bl.S, guca1c.L, guca1c.S, ift27.L, ift88.S, itf54.L, itf54.S, katnip.L, lyar.L, magi2.S, mkks.L, morn5.S, nme3.L, nme3.S, nme7.L, nme7.S, nme9.L, nphp4.2.L, ocrl.L, ocrl.S, odad4.L, pdc.L, pierce1.S,
pkd2l1.L, pkd2l1.S, ptk2.L, rho.2.L, rp2.L, rp2.S, rsph1.L, rsph6a.L, rsph9.L, rttn.S, sag.L, sag.S, scnn1a.S, septin2.L, septin2.S, septin5.L, septin5.S, septin7.L, snap29.L, snap29.S, sord.L, sord.S, spag6.L, spef1.L, spef1.S,
stard10.L, stard10.S, stard15.L, stard15.S, tbc1d31.L, tmem17l.S, tmem231.S, tmem67.S, topors.L, topors.S, ttc29.L, ttc8.L, vcan.L, wdpcp.L, wdr11.L, wdr35.S

GO term: cilium
A specialized eukaryotic organelle that consists of a filiform extrusion of the cell surface and of some cytoplasmic parts. Each cilium is largely bounded by an extrusion of the cytoplasmic (plasma) membrane, and contains a regular longitudinal array of microtubules, anchored to a basal body.
Identifier: GO:0005929
Synonyms: eukaryotic flagellum; microtubule-based flagellum
Parent terms: is a membrane-bounded organelle; is a plasma membrane bounded cell projection
Child terms with annotated genes: motile cilium (46); BBSome (6); ciliary rootlet (2); ciliary transition zone (11); ciliary basal body (32); ciliary membrane (26); ciliary plasm (69); ciliary transition fiber (3); ciliary tip (3); ciliary base (3); non-motile cilium (37); centriolar subdistal appendage (1)
